# Malignant melanoma of iris

Organism: Homo sapiens
Source: DisGeNET, curated associations
Class: Neoplastic Process

Associated genes (5):
- GNA11 (G protein subunit alpha 11): score 0.41; ORPHANET; 2 papers
- GNAQ (G protein subunit alpha q): score 0.41; ORPHANET; 2 papers
- BAP1 (BRCA1 associated deubiquitinase 1): score 0.41; ORPHANET; 2 papers
- SF3B1 (splicing factor 3b subunit 1): score 0.41; ORPHANET; 2 papers
- CYSLTR2 (cysteinyl leukotriene receptor 2): score 0.40; ORPHANET; 1 papers

UMLS: C0346373
